histone H3K14 deacetylase activity, NAD-dependent
Aspergillus nidulans FGSC A4, Gene Ontology annotations

Catalysis of the reaction: histone H3 N6-acetyl-L-lysine (position 14) + NAD+ + H2O = histone H3 L-lysine (position 14) + 2''-O-acetyl-ADP-D-ribose + nicotinamide. This reaction transfers an acetyl group attached to a lysine residue in H3K14 to NAD, producing nicotinamide.

Identifier: GO:0032041
Synonyms: NAD-dependent histone deacetylase activity (H3-K14 specific); NAD-dependent histone H3-K14 deacetylase activity; NAD-dependent histone H3K14 deacetylase activity
Parent terms: is a histone deacetylase activity, NAD-dependent; is a histone H3K deacetylase activity
Aspect: molecular function
Evidence codes: IBA biological aspect of ancestor; IEA electronic annotation

Genes annotated directly (1):
- AN10449: enables, IBA; IEA
